Gene list: abnormal azygos vein morphology
Species: Mus musculus (genes given as human orthologs)
Database: Harmonizome dataset MPO Gene-Phenotype Associations
Description: any structural anomaly of the unpaired vein which in humans arises from the right ascending lumbar vein or the vena cava, enters the thorax through the aortic orifice in the diaphragm, and terminates in the superior vena cava; unlike humans, mice have a single and left-sided azygos vein that develops from the paired embryonic cardinal venous system and drains most of the right and left thoracic walls into the left anterior vena cava (Mammalian Phenotype Ontology, MP_0011569)
Link: http://www.informatics.jax.org/searches/Phat.cgi?id=MP:0011569
Set type: phenotype
Association: gene-phenotype associations from phenotyping studies of knockout mice
Measurement: association by various assays depending on phenotype

Genes (4):
LEFTY1, CFC1, PITX2, DRC1
